# PMC6820656 F5

Organism: Homo sapiens
Source: Enrichr library PFOCR Pathways 2023
Set type: genes read from a pathway figure of a published paper
Resource: https://pfocr.wikipathways.org/

Genes (14):
CDK4 MMP9 E2F1 MMP2 FSHR RB1 ARRB1 DVL1 EGF PTEN SRC FGF9 EGFR MTR

Study: PMC6820656
